Cell type: Proximal epithelial cell, Lung
Species: Mus musculus
Database: CellMarker 2.0
Papers: Differentiation of mouse fetal lung alveolar progenitors in serum-free organotypic cultures. eLife 2021 (PMID 34586063)
Tissue: Lung
Condition: normal

Marker genes (1):
- Sox2 (SRY (sex determining region Y)-box 2): experiment (PMID 34586063)
